GOBP_DEVELOPMENT_OF_PRIMARY_FEMALE_SEXUAL_CHARACTERISTICS
Homo sapiens, MSigDB 2026.2.Hs, GO biological process

development of primary female sexual characteristics

Exact source: GO:0046545

Members (63):
ADCYAP1R1, AKAP8, AMH, AMHR2, ANG, BMPR1B, CASP2, CASP3, CCDC182, CEBPB, CGA, CTNNA1, CYP19A1, EIF2B2, EIF2B4, EIF2B5, EREG, FOXL2, FSHB, FSHR, GDF9, GNAS, HYAL3, IDH1, INHA,
INHBA, INHBB, INSR, KIT, KITLG, LEP, LHB, LHCGR, LHFPL2, LSM14B, MMP14, MMP19, MMP2, NOTCH1, NPPC, NPR2, NR2F2, NR5A1, NR5A2, NRIP1, NUP107, PDGFRA, PTPRN, QSOX2, RAC1,
RETN, ROBO2, SLIT2, SLIT3, SMAD4, SOD1, TNFAIP6, VEGFA, WT1, ZFP42, ZFPM2, ZNF830, ZP3
